# glycerol-3-phosphate metabolic process

Organism: Candida dubliniensis CD36
Source: Gene Ontology annotations
Aspect: biological process
Evidence codes: IEA electronic annotation

The chemical reactions and pathways involving glycerol-3-phosphate, a phosphoric monoester of glycerol.

Genes annotated directly: acts upstream of or within, IEA (4):
GUT2, GUT1, GPD2, GPD1

Identifier: GO:0006072
Synonyms: glycerol-3-phosphate metabolism
Parent terms: is a alditol phosphate metabolic process
Child terms with annotated genes: glycerol-3-phosphate catabolic process (2)
